Relations of Homo sapiens MKS1 in curated interaction databases, through Pathway Commons

MKS1 interacts with ADAMTS4 (IntAct/BioGRID) [PMID 28514442, 33961781]; AIP (IntAct/BioGRID) [PMID 26638075]; AP3M1 (IntAct/BioGRID) [PMID 26638075]; ARFGAP3 (IntAct/BioGRID) [PMID 26638075]; ARL10 (BioGRID) [PMID 35844135]; ARPC5 (IntAct/BioGRID) [PMID 28514442, 33961781]; B9D1 (IntAct/BioGRID) [PMID 26638075, 27173435, 32726168]; B9D2 (IntAct/BioGRID) [PMID 26638075, 32726168, 33961781]; BAG2 (IntAct/BioGRID) [PMID 26638075, 33961781]; C1orf115 (BioGRID) [PMID 33961781]; C6orf141 (IntAct/BioGRID) [PMID 28514442, 33961781]; CAD (IntAct/BioGRID) [PMID 26638075]; CAPN2 (BioGRID) [PMID 33961781]; CC2D1A (IntAct/BioGRID) [PMID 26638075]; CC2D2A (IntAct/BioGRID) [PMID 26638075]; CCDC136 (BioGRID) [PMID 35170427]; CCT2 (IntAct/BioGRID) [PMID 26638075]; CCT3 (IntAct/BioGRID) [PMID 26638075]; CCT4 (IntAct/BioGRID) [PMID 26638075]; CCT5 (IntAct/BioGRID) [PMID 26638075]; CCT6A (IntAct/BioGRID) [PMID 26638075]; CCT7 (IntAct/BioGRID) [PMID 26638075]; CDC16 (IntAct/BioGRID) [PMID 28514442, 33961781]; CDC73 (BioGRID) [PMID 35170427]; CFAP184 (BioGRID) [PMID 33961781].
MKS1 interacts with COPA (IntAct/BioGRID) [PMID 26638075]; COPB1 (IntAct/BioGRID) [PMID 26638075]; COPZ1 (IntAct/BioGRID) [PMID 26638075]; CRYBA4 (IntAct/BioGRID) [PMID 28514442]; CTBP1 (BioGRID) [PMID 36688959]; CTNNB1 (BioGRID) [PMID 35170427]; DBT (IntAct/BioGRID) [PMID 26638075]; DDX24 (IntAct/BioGRID/HPRD) [PMID 16169070]; DNAJA1 (IntAct/BioGRID) [PMID 26638075]; DNAJA2 (IntAct/BioGRID) [PMID 26638075, 33961781]; DNAJC11 (IntAct/BioGRID) [PMID 26638075]; DNAJC7 (IntAct/BioGRID) [PMID 26638075]; DOCK5 (IntAct/BioGRID) [PMID 28514442, 33961781]; ECH1 (IntAct/BioGRID) [PMID 26638075]; EGLN1 (IntAct/BioGRID) [PMID 26638075]; ENPP6 (IntAct/BioGRID) [PMID 26186194, 28514442, 33961781]; ENPP7 (IntAct/BioGRID) [PMID 28514442]; FKBP4 (IntAct/BioGRID) [PMID 26638075]; GARRE1 (IntAct/BioGRID) [PMID 26638075]; GATD1 (IntAct/BioGRID) [PMID 28514442, 33961781]; GLMN (IntAct/BioGRID) [PMID 26638075]; GUSBP5 (BioGRID) [PMID 33961781]; HAUS7 (IntAct/BioGRID) [PMID 26638075]; HAUS8 (IntAct/BioGRID) [PMID 26638075]; HNRNPH3 (BioGRID) [PMID 35170427].
MKS1 interacts with IL17RA (IntAct/BioGRID) [PMID 28514442]; KLK5 (IntAct/BioGRID) [PMID 26186194, 28514442]; KRT2 (BioGRID) [PMID 33961781]; LAGE3 (BioGRID) [PMID 33961781]; LCN8 (BioGRID) [PMID 33961781]; LGALS7 (IntAct/BioGRID) [PMID 28514442, 33961781]; LGALS7B (IntAct/BioGRID) [PMID 28514442, 33961781]; LINC02870 (BioGRID) [PMID 33961781]; LIPH (BioGRID) [PMID 26186194]; LRP1B (BioGRID) [PMID 35170427]; LRRC49 (IntAct/BioGRID) [PMID 26638075]; MB21D2 (IntAct/BioGRID) [PMID 26638075]; NPAS1 (BioGRID) [PMID 33961781]; NSUN5P1 (BioGRID) [PMID 33961781]; NUDC (IntAct/BioGRID) [PMID 26638075]; NUDCD2 (IntAct/BioGRID) [PMID 26638075]; NUDCD3 (IntAct/BioGRID) [PMID 26638075]; PDCL3 (IntAct/BioGRID) [PMID 26638075]; PIH1D1 (IntAct/BioGRID) [PMID 26638075]; PLEKHG7 (BioGRID) [PMID 33961781]; POSTN (IntAct/BioGRID) [PMID 27173435]; PPIAL4G (IntAct/BioGRID) [PMID 28514442, 33961781]; PPP4R1L (BioGRID) [PMID 33961781]; PSG8 (IntAct/BioGRID) [PMID 28514442]; R3HCC1L (IntAct/BioGRID) [PMID 26638075, 35170427].
MKS1 interacts with RAD51D (IntAct/BioGRID) [PMID 28514442]; RCCD1 (IntAct/BioGRID) [PMID 28514442, 33961781]; RELA (IntAct/BioGRID) [PMID 26638075]; RFC5 (IntAct/BioGRID) [PMID 26638075]; RIGI (BioGRID) [PMID 32513696]; RNF34 (BioGRID) [PMID 35170427]; RPAP3 (IntAct/BioGRID) [PMID 26638075]; RRM2 (IntAct/BioGRID) [PMID 26638075]; SAMD4B (IntAct/BioGRID) [PMID 26638075]; SHMT2 (BioGRID) [PMID 22658674]; SMAD2 (IntAct) [PMID 20195357]; SNX21 (IntAct/BioGRID) [PMID 28514442, 33961781]; SSH3 (IntAct/BioGRID) [PMID 28514442, 33961781]; SUGT1 (IntAct/BioGRID) [PMID 26638075]; SYNE1 (BioGRID) [PMID 19596800]; SYNE2 (BioGRID) [PMID 19596800]; TBC1D2B (IntAct/BioGRID) [PMID 26638075]; TCP1 (IntAct/BioGRID) [PMID 26638075]; TCTN1 (IntAct/BioGRID) [PMID 28514442, 33961781]; TCTN2 (IntAct/BioGRID) [PMID 26638075, 33961781]; TGM2 (BioGRID) [PMID 33961781]; THBS3 (IntAct/BioGRID) [PMID 26186194, 28514442, 33961781]; TMEM107 (IntAct/DIP) [PMID 26595381]; TMEM17 (IntAct/BioGRID) [PMID 26638075]; TMEM231 (IntAct/BioGRID) [PMID 26186194, 27173435, 33961781].
MKS1 interacts with TMEM67 (HPRD) [PMID 17185389]; TNRC6B (IntAct/BioGRID) [PMID 26638075]; TPGS1 (IntAct/BioGRID) [PMID 26638075]; TRIM35 (IntAct/BioGRID) [PMID 28514442, 33961781]; TSPYL6 (IntAct/BioGRID) [PMID 28514442]; TUBA8 (IntAct/BioGRID) [PMID 26638075]; UBE2E1 (BioGRID) [PMID 35170427]; UNC45A (IntAct/BioGRID) [PMID 26638075]; UXT (IntAct/BioGRID) [PMID 26638075]; VCP (BioGRID) [PMID 29599191]; XPO1 (BioGRID) [PMID 26673895]; YTHDF1 (IntAct/BioGRID) [PMID 26638075].
MKS1 is in a complex with AHI1 (IntAct) [PMID 14681455, 22179047, 28401750, 32726168]; B9D1 (IntAct) [PMID 14681455, 22179047, 28401750, 32726168]; B9D2 (IntAct) [PMID 14681455, 22179047, 28401750, 32726168]; CC2D2A (IntAct) [PMID 14681455, 22179047, 28401750, 32726168]; TCTN1 (IntAct) [PMID 14681455, 22179047, 28401750, 32726168]; TCTN2 (IntAct) [PMID 14681455, 22179047, 28401750, 32726168]; TCTN3 (IntAct) [PMID 14681455, 22179047, 28401750, 32726168]; TMEM107 (IntAct) [PMID 14681455, 22179047, 28401750, 32726168]; TMEM17 (IntAct) [PMID 14681455, 22179047, 28401750, 32726168]; TMEM216 (IntAct) [PMID 14681455, 22179047, 28401750, 32726168]; TMEM231 (IntAct) [PMID 14681455, 22179047, 28401750, 32726168]; TMEM237 (IntAct) [PMID 14681455, 22179047, 28401750, 32726168]; TMEM67 (IntAct/CORUM) [PMID 14681455, 17185389, 22179047, 28401750, 32726168].